microRNA set: miRNA transcription (GO:0061614)
Species: Homo sapiens
Database: miEAA, GO Annotations indirect mature

microRNAs (22):
hsa-miR-8485, hsa-miR-92a-3p, hsa-miR-17-5p, hsa-miR-15b-5p, hsa-miR-24-3p, hsa-miR-23a-3p, hsa-miR-205-5p, hsa-miR-4311, hsa-miR-106b-5p, hsa-miR-20b-5p, hsa-miR-1276, hsa-miR-5590-3p, hsa-miR-130b-3p, hsa-miR-142-5p, hsa-miR-20a-5p, hsa-miR-338-5p, hsa-miR-583, hsa-miR-340-5p, hsa-miR-519d-3p, hsa-miR-18a-5p, hsa-miR-93-5p, hsa-miR-1-3p
